DNA/RNA helicase activity
Drosophila melanogaster, Gene Ontology annotations

Unwinding of a DNA/RNA duplex, i.e. a double helix in which a strand of DNA pairs with a complementary strand of RNA, driven by ATP hydrolysis.

Identifier: GO:0033677
Synonyms: ATP-dependent DNA/RNA helicase activity
Parent terms: is a helicase activity; is a ATP-dependent activity, acting on DNA; is a ATP-dependent activity, acting on RNA; is a catalytic activity, acting on RNA
Child terms with annotated genes: 3'-5' DNA/RNA helicase activity (1)
Aspect: molecular function
Evidence codes: ISS sequence or structural similarity

Genes annotated directly (1):
- Ddx1 (Dead-box-1): enables, ISS

Further genes annotated to more specific terms (1):
mle
